proteasome regulatory particle
Sus scrofa, Gene Ontology annotations

A multisubunit complex, which caps one or both ends of the proteasome core complex. This complex recognizes and unfolds ubiquitinated proteins, and translocates them to the proteasome core complex.

Identifier: GO:0005838
Synonyms: PA700-dependent proteasome activator
Parent terms: is a protein-containing complex; part of proteasome accessory complex
Child terms with annotated genes: proteasome regulatory particle, base subcomplex (10); proteasome regulatory particle, lid subcomplex (10)
Aspect: cellular component
Evidence codes: IEA electronic annotation

Genes annotated directly: part of, IEA (7):
PSMC1, PSMC5, PSMD11, PSMD2, PSMD3, PSMD7, PSMD8

Further genes annotated to more specific terms (14):
A0A8W4FGL5, ADRM1, PSMC2, PSMC3, PSMC4, PSMD1, PSMD10, PSMD13, PSMD14, PSMD4, PSMD5, PSMD6, PSMD9, SEM1
